Organism: Homo sapiens
Source: Harmonizome dataset GO Cellular Component Annotations 2023
Set type: cellular component
Association: gene-cellular component associations from curated gene annotations
Measurement: association by literature curation

Genes (28):
AKAP6, ATP2A1, ATP2A2, CASQ1, CASQ2, CHERP, DHRS7C, DMPK, FKBP1B, ITPR2, JPH1, JPH2, JPH3, JPH4, KLHL41, LOC100507537, MRLN, NOS1AP, PLN, RYR1, RYR2, RYR3, SLC30A7, SLN, STIM1,
TMEM38A, TMEM38B, TRDN

Set: sarcoplasmic reticulum membrane
The lipid bilayer surrounding the sarcoplasmic reticulum. (Gene Ontology, GO_0033017)
Link: http://amigo.geneontology.org/amigo/term/GO:0033017
